JPH4 (Homo sapiens): relations recorded in MSigDB transcription factor motif sets

JPH4 has its expression controlled by CUX1; DBP; ELK1; ETV7; FOXA1; FOXJ2; GABPA; GABPB2; GFI1; IRF7; ITGAL; MAZ; NF1; ONECUT1; PAX4.